stomatitis
Rattus norvegicus, Alliance of Genome Resources disease annotations

A mouth disease that is characterized by inflammation of the mouth and lips.

Identifier: DOID:9637
Synonyms: Oral Mucositides; Oral Mucositis; Oromucositides; Oromucositis; Stomatitides
Parent terms: is a mouth disease; is a lip disease
Child terms with annotated genes: Stevens-Johnson syndrome (18); aphthous stomatitis (6)
Evidence codes: IEA electronic annotation; IEP expression pattern

Associated genes (2):
- Cat (catalase): marker, IEP PMID:10569634
- Cyb5a (cytochrome b5 type A): marker via orthology, IEA based on CYB5A (Hsa)

Further genes annotated to more specific terms (24):
- Clu (clusterin)
- Gstm1 (glutathione S-transferase mu 1)
- Gstm2 (glutathione S-transferase mu 2)
- H2-m10.6l (histocompatibility 2, M region locus 10.6 like)
- Hfe (homeostatic iron regulator)
- Hspd1 (heat shock protein family D (Hsp60) member 1)
- Hspd1l1 (heat shock protein family D (Hsp60) member 1 like 1)
- Il10 (interleukin 10)
- Mthfr (methylenetetrahydrofolate reductase)
- Nfkbiz (NFKB inhibitor zeta)
- RT1-A1 (RT1 class Ia, locus A1)
- RT1-A2 (RT1 class Ia, locus A2)
- RT1-B (RT1 class II, locus B)
- RT1-Bb (RT1 class II, locus Bb)
- RT1-CE1 (RT1 class I, locus1)
- RT1-CE11 (RT1 class I, locus CE11)
- RT1-CE14 (RT1 class I, locus CE14)
- RT1-CE16 (RT1 class I, locus CE16)
- RT1-CE2 (RT1 class I, locus CE2)
- RT1-M10-ps4 (RT1 class I, locus M10, pseudogene 4)
- RT1-M2 (RT1 class Ib, locus M2)
- RT1-S3 (RT1 class Ib, locus S3)
- Tgfb1 (transforming growth factor, beta 1)
- Tnf (tumor necrosis factor)
